negative regulation of inositol phosphate biosynthetic process
Rattus norvegicus, Gene Ontology annotations

Any process that decreases the rate, frequency or extent of inositol phosphate biosynthesis. Inositol phosphate biosynthetic processes are the chemical reactions and pathways resulting in the formation of an inositol phosphate, 1,2,3,4,5,6-cyclohexanehexol, with one or more phosphate groups attached.

Identifier: GO:0010920
Synonyms: negative regulation of inositol phosphate biosynthesis
Parent terms: is a negative regulation of phosphorus metabolic process; is a regulation of inositol phosphate biosynthetic process; is a negative regulation of carbohydrate metabolic process; is a negative regulation of alcohol biosynthetic process
Regulates: negatively regulates inositol phosphate biosynthetic process
Aspect: biological process
Evidence codes: IEA electronic annotation; IMP mutant phenotype; ISO sequence orthology

Genes annotated directly (2):
- Plek (pleckstrin): involved in, IEA; ISO
- Prkg1 (protein kinase cGMP-dependent 1): involved in, IMP PMID:7535379
